energy homeostasis pathway
Homo sapiens, Rat Genome Database Pathway Ontology annotations

Those pathways involved in the balance between energy uptake and energy expenditure. Disturbance of this equilibrium has been linked to various conditions including obesity.

Identifier: PW:0000357
Parent terms: is a homeostasis pathway
Child terms with annotated genes: citric acid cycle pathway (31); insulin signaling pathway (166); mTOR signaling pathway (125); altered energy homeostasis pathway (12); leptin system pathway (11); melanocortin system pathway (24); ghrelin system pathway (2); adenosine monophosphate-activated protein kinase (AMPK) signaling pathway (23); oxidative phosphorylation pathway (126)
Further genes annotated only to more specific terms: 434
Evidence codes: TAS traceable author statement

Genes annotated directly (2):
- LEP (leptin): TAS PMID:12079865
- LEPR (leptin receptor): TAS PMID:12079865
